# HOXD9 (homeobox D9)

Organism: Homo sapiens
Source: ChEA3 tissue library, lymphatic
Content: genes co-expressed with the factor in samples of this tissue

Co-expressed genes (300):
HOXD10, CDH13, ECSCR, AC009336.19, RUNX1T1, NUDT4, CAV2, ERG, ARAP3, EFNB2, GLRB, JCAD, SMAD9, NUAK1, RHOJ, CD9, MYCT1, COLEC12, APP, SCNN1B, LRCH2, CLEC14A, GPRC5B, CNTNAP3B, FBXL7,
SEPTIN10, MPDZ, WWTR1, TBX1, LEPR, CRTAC1, NXN, NYAP1, TIPE3, GNG12, DNAJB4, GNG11, PCDHGB7, EMCN, ZNF521, TM4SF1, PROX1, CCDC149, THSD1, MYZAP, PRRG1, SLC30A3, ARMCX1, KLHL4, BMX,
CNN3, PALMD, GJA4, MSRB3, LYPD6, NRG3, TSPAN5, LDB2, SHE, CTDSPL, SGIP1, CDH5, MET, RP11-322E11.6, NDRG4, TUBB6, FABP5, HOXD8, ELAPOR2, RBFOX2, DOCK6, EDN1, PARD6G, TGFA, TEK,
CARD10, VAMP3, NRN1, SH3D19, FZD6, ID3, PDIA5, FLRT2, KCTD12, UACA, NHSL1, CAVIN1, FKBP9, SPNS2, TBX18, PRTFDC1, BMP6, CAV1, HCRTR1, PCDHB7, MEOX2, VKORC1L1, CFL2, WFS1, DIPK2B,
ARHGEF37, TJP1, RBMS2, LAMA4, RP11-419L20.2, PECAM1, TEAD2, DNAJC5G, CPNE2, TSPAN9, RAMP3, NFIB, TFF3, SEMA3A, CIMAP1D, LRP5, NRARP, TMEM252, ALDH1A1, TNFRSF11A, PTPN14, RAMP2, FUCA1P1, PLSCR4, LEPROT,
C8orf48, RP11-382A20.3, S100A16, SH3BGRL2, CRIM1, BCL6B, PARVA, TSPAN12, PLS3, ANKRD50, A4GALT, PDGFC, SMTN, RASSF9, RASSF10, SOCS6, BST1, PRCP, SCARA3, STK38L, FAM171B, PGAP4, PLAAT3, SEPTIN5, MYO1C,
CD34, C2CD4C, PGM5, CDKN1C, ART4, TLL1, TMEM255B, PRXL2A, AMOTL2, PPIC, CAVIN2, TFPI, FGD5, PCDHGA2, SNX7, PCDHGA9, TCF15, MID1, ZNF423, ACVRL1, GPIHBP1, DOCK9, ST6GALNAC3, NID1, PAM,
TUSC1, GJC2, ASAP2, PDGFD, NHSL2, ITGA6, PODXL, AFAP1, PRKAA2, RAB11A, HOXD1, SOX18, SLC41A3, YES1, ACE, ANXA2, RASSF8, ANGPT2, NCKAP1, FBLIM1, PROCR, LIMS1, CALU, FOXC2, SMCO3,
MMRN2, TGFB2, PDGFB, JAG1, CTTN, CFAP58, BCAR1, GINM1, PTPRE, NRP2, EFEMP1, MXRA7, CTNNA1, GJA1, GALNT15, ENTREP1, CDK2AP1, TSPAN18, EHD2, FLNC, CGNL1, SGCE, EPHB4, LRP6, ADGRL4,
EOGT, CYB5R3, ACSS2, CABLES1, ARHGEF15, LAMB2, FERMT2, FZD9, RP11-748H22.1, ARHGAP29, SULF2, KLHL3, RAPGEF4, NECTIN3, MYH10, PTK2, TCEAL4, REEP1, ARHGAP21, VAT1, CHMP3, HAS3, NOVA2, C17orf58, P4HA3,
MFAP3L, PPFIBP1, PCDHGA11, PALM, IQCJ-SCHIP1, MSANTD3, TWSG1, SASH1, PTTG1IP, SGK1, EPAS1, C1orf115, LRP11, TAL1, SUN1, SOX7, NEK3, THSD4, TM4SF18, PURG, MAPK3, BTBD3, DPY19L1, GIMAP8, KIF1C,
NALCN, EXOC6, MANSC1, DLL4, ALDH1A2, RPS6KA2, KHDRBS3, KANK3, APLP2, CORO1C, LRIG3, TANC1, ANO2, DOCK1, TCF7L1, CD59, NBL1, CNTNAP3, PHLDB2, KIF13A, LRRC1, CSGALNACT1, EPB41L2, KIF26A, AC003682.17
